positive regulation of bicellular tight junction assembly
Gallus gallus, Gene Ontology annotations

Any process that activates or increases the frequency, rate or extent of tight junction assembly.

Identifier: GO:1903348
Synonyms: positive regulation of tight junction formation; up regulation of tight junction assembly; up regulation of tight junction formation; up-regulation of tight junction assembly; up-regulation of tight junction formation; upregulation of tight junction assembly
Parent terms: is a positive regulation of cell junction assembly; is a regulation of bicellular tight junction assembly
Regulates: positively regulates bicellular tight junction assembly
Aspect: biological process
Evidence codes: IEA electronic annotation

Genes annotated directly: involved in, IEA (5):
- CLDN5 (claudin 5)
- EPHA2 (EPH receptor A2)
- NPHP1 (nephrocystin 1)
- NPHP4 (nephrocystin 4)
- RAC1 (ras-related C3 botulinum toxin substrate 1 (rho family, small GTP binding protein Rac1))
